Set: Pre-Eclampsia
Species: Homo sapiens
Database: Harmonizome dataset DisGeNET Gene-Phenotype Associations
Description: A hypertension occurring during pregnancy characterized by large amounts of protein in the urine (proteinuria) and edema, usually by the last trimester of pregnancy. (Human Disease Ontology, DOID_10591)
Link: https://www.disgenet.org/browser/0/1/0/C0032914
Set type: phenotype
Association: gene-phenotype associations curated from genetic association studies
Measurement: genetic association by data aggregation from genome-wide association and other genetic association studies

Genes (162):
ACE, ACTG2, ACVR2A, ADA, ADAM12, ADAMTS13, ADGRG6, ADIPOQ, ADM, ADORA2B, ADRB2, ADRB3, AGT, AGTR1, AGTR2, AKR1C3, ANGPT2, ANXA5, APLN, APLNR, ARHGAP45, ASB4, BDKRB2, BOK, C3,
CALCA, CALR, CCL5, CCN1, CCN3, CD24, CD40LG, CD46, CFH, CFI, CGB3, CHRNA7, CLU, COMT, CORIN, CP, CPB2, CRH, CRP, CSF1, CXCL10, CYP11B1, CYP11B2, CYP2J2, DDAH2,
DHPS, EBAG9, EDN1, EED, EFNA1, ENG, ENPP1, EPHX1, ERVW-1, ESR1, F2, F5, FABP4, FGF14, FLT1, GCM1, GH2, GNAS, GSTP1, HBA1, HBA2, HDC, HIF1A, HLA-G, HMOX1,
HP, HSD11B2, HTRA1, ICAM1, IDO1, IFNG, IFNGR2, IGF1, IGF2, IGFBP1, IL10, IL15, IL16, IL18, IL4, IL6, IL6ST, INHA, INHBA, ITGA4, KIR3DL3, KMT2B, LBR, LEP, LEPR,
LGALS1, LGALS13, LIPC, MBL2, MMP9, MTHFR, MYCBP2, NAT2, NOD2, NOS2, NOS3, NOTCH2, NOX1, NPHS1, NSD1, OLR1, PDE5A, PGF, PLAC1, PON1, PPARG, PRCP, PROZ, PSG5, PTGS1,
PTX3, PYGM, REN, S100B, SCNN1A, SELE, SELL, SELP, SERBP1, SERPIND1, SERPINE1, SLC1A5, SLC25A20, SOCS3, SOS1, STOX1, SYNPO, TAC3, TAP1, TAP2, TDO2, TEK, TFPI, TGFB1, THBD,
TIMP2, TLR2, TLR3, TLR4, TMEM94, TNF, TNFRSF8, TPBG, VCAM1, VEGFA, VWF, ZMPSTE24
